# trophectodermal cell proliferation

Organism: Canis lupus familiaris
Source: Gene Ontology annotations
Aspect: biological process
Evidence codes: IEA electronic annotation

The proliferation of cells in the trophectoderm.

Genes annotated directly (1):
- ZPR1 (ZPR1 zinc finger): involved in, IEA

Identifier: GO:0001834
Synonyms: trophectoderm cell proliferation
Parent terms: is a cell population proliferation; part of blastocyst growth
